Organism: Sus scrofa
Source: Gene Ontology annotations
Aspect: molecular function
Evidence codes: IBA biological aspect of ancestor; IEA electronic annotation; ISS sequence or structural similarity

Genes annotated directly (3):
- AGRP (agouti related neuropeptide): enables, ISS
- ASIP (agouti signaling protein): enables, IEA
- MRAP: enables, IBA

GO term: type 4 melanocortin receptor binding
Binding to a type 4 melanocortin receptor.
Identifier: GO:0031782
Parent terms: is a melanocortin receptor binding
